# PD119591

Organism: Homo sapiens
Source: Probes & Drugs

Targets (4):
- CYP2C8 (cytochrome P450 family 2 subfamily C member 8): biochemical pActivity 5.32
- CYP2C9 (cytochrome P450 family 2 subfamily C member 9): biochemical pActivity 5.09
- CYP3A4 (cytochrome P450 family 3 subfamily A member 4): biochemical pActivity 4.26
- DHODH (dihydroorotate dehydrogenase (quinone)): biochemical pActivity 4.58
